Gene list: Nonmedullary thyroid carcinoma with or without cell oxyphilia
Species: Homo sapiens
Database: Enrichr library Rare Diseases GeneRIF ARCHS4 Predictions
Set type: genes associated with a disease
Resource: https://www.ncbi.nlm.nih.gov/gene/about-generif

Genes (200):
ECE1, MYO1C, MICALL1, CD151, EIF4G1, SQSTM1, CAPN2, COPG1, TRIM25, PALM2AKAP2, TMEM63B, RNF19B, LAMC1, GNS, SDC4, KIRREL1, IL13RA1, PVR, ADAM9, AKT1, AKT1S1, GANAB, SEPTIN9, ACTN4, TJP2,
ICAM1, PLXNB2, TSHR, SLC4A2, EHD4, LRP10, PKM, ITGA2, TMEM127, TG, MYH9, EHD2, INPPL1, TNFRSF12A, TNIP1, ESYT2, MRC2, BLTP2, MYOF, CAPNS1, CHPF2, CTNNA1, BCL3, EXT1, CALR,
MGAT4B, GALNT10, ARHGEF11, TRIO, SQOR, MOGS, MMP14, TMBIM1, SEC61A1, SEC16A, SLC39A7, PLEKHM2, TSPAN4, SNX9, CHMP4B, SCAF1, OGFR, ANXA5, CANT1, DLST, LASP1, INF2, RAD23B, TFE3, UBE2Z,
LAMP1, SPHK1, FLNA, TGOLN2, NOP9, RAB5C, HDLBP, NACC1, GRINA, NFE2L1, STEAP3, OSMR, ATP13A3, ARHGEF2, TRAM1, NUCB1, FLII, SZRD1, CTD-2182N23.1, NIBAN2, TBC1D2B, ZC3H12A, UPF1, FNDC3B, ABCC1,
SHC1, CYFIP1, TPM4, RRBP1, CNOT12, CENPB, PPARD, PFKFB3, SUPT6H, NT5E, ARHGAP31, NCOR2, RAB35, NDST1, SMURF1, P4HB, ITPKC, TRIP10, ISY1-RAB43, CLTC, ACTN1, MYO1B, B4GALT1, LRP1, MAPKAPK2,
NECTIN2, TICAM1, NOTCH2, CAST, SPSB1, PXDC1, CAPN1, ERF, PDCD1LG2, ITGB5, SRXN1, CERS2, METRNL, ZDHHC5, NFKB2, SBNO2, EHD1, APLP2, FOSL2, TLN1, MYO1E, WDR1, MVP, SDF4, TM9SF3,
TBC1D9B, FURIN, CDC50A, FRMD6, TIMP2, LMNA, HELZ2, TPD52L2, LRRC59, GNB2, BCL9L, TAOK2, CDC42BPB, ABL1, GRN, RHOC, ITGB1, PIEZO1, CLIC4, TPO, PTPN1, ANO6, SNX33, S100A11, FAM120A,
MGAT1, RIPK1, KDM5C, TRIP12, TNS3, MYO9B, IGF2R, CLCF1, ERGIC1, CKAP4, CTNND1, TRAPPC10, ZFP91, PI4K2B, SRC, GPR107, IER3, B4GALT5, CEBPB, ANKRD52, PICALM, APH1A, FOXE1, SURF4, GNG12
